Organism: Homo sapiens
Source: miEAA, miRTarBase mature

microRNAs (40):
hsa-miR-548d-5p, hsa-miR-548ae-5p, hsa-miR-548o-3p, hsa-miR-548l, hsa-miR-1323, hsa-miR-548bb-5p, hsa-miR-202-5p, hsa-miR-548y, hsa-miR-548ap-5p, hsa-miR-559, hsa-miR-548ak, hsa-miR-548b-5p, hsa-miR-548c-5p, hsa-miR-548k, hsa-miR-200b-5p, hsa-miR-548aa, hsa-miR-329-3p, hsa-miR-548as-5p, hsa-miR-8054, hsa-miR-548ad-5p, hsa-miR-548j-5p, hsa-miR-548ap-3p, hsa-miR-548av-5p, hsa-miR-337-3p, hsa-miR-548t-3p,
hsa-miR-548ay-5p, hsa-miR-548ab, hsa-miR-548w, hsa-miR-548aq-5p, hsa-miR-8485, hsa-miR-548i, hsa-miR-200a-5p, hsa-miR-548h-5p, hsa-miR-548am-5p, hsa-miR-548a-5p, hsa-miR-3927-5p, hsa-miR-548ar-5p, hsa-miR-548o-5p, hsa-miR-548au-5p, hsa-miR-362-3p

microRNA set: PLEKHG7
